Transcription factor: GSX1 (GS homeobox 1)
Species: Homo sapiens
Database: ChEA3 tissue library, heart
Content: genes co-expressed with the factor in samples of this tissue

Co-expressed genes (300):
FTLP4 RP11-325K19.6 XXYAC-YR12DB5.1 RP11-182E14.1 RP11-434J24.2 CTD-2017D15.1 AC079767.3 BRD9P1 CTC-461H2.3 KRTAP4-4 OR5M5P RP11-135M8__A.1 NUTF2P8 RP11-132E11.4 RP11-463J7.3 FAM166AP1 AC103563.7 RP11-2L13.1 MED15P1 RP11-813B8.2 GS1-345D13.1 LL0XNC01-177E8.2 DEFB133 RP11-168J5.2 MTND3P17
RP11-545G3.2 RP3-431C21.1 KRTAP3-3 NMNAT1P4 CTD-2396E7.7 GAPDHP26 RP11-568A7.1 NDUFB2P1 EIF4A1P13 HSPA8P17 AC092578.1 AC226150.3 AP1S2P1 OR5H4P DEFB112 OR5M4P RP11-737F10.1 SSX9P TXNP3 RP11-46D6.4 APOOP2 OR10AG1 RP1-93L7.4 RPL12P5 RP11-359B20.5
RP11-510N19.3 RP11-457D20.1 KRTAP9-2 CYP4F9P RP11-143E21.1 RP11-22K10.1 RP11-521P1.1 RP11-585K6.2 RP11-688D15.1 RP11-715L17.1 RP13-483F6.2 CTD-2533K21.1 RP11-76E17.1 MTND1P26 AGGF1P4 ARAFP3 CXCL1P1 FXYD6P3 GTF2F2P2 LL22NC03-84E4.13 MRPS17P3 PAXBP1P1 PTP4A1P5 RP11-252O18.2 RP11-267M23.7
RP11-348M3.6 RP11-552J9.6 RP11-583F24.6 RP5-891H21.1 RPL12P50 TMEM167AP1 ZNF736P6Y RPL30P16 AB019438.66 ABC12-47043100G14.2 ABC8-43014700C16.1 ABC9-43961700F1.1 ABHD17AP7 AC004386.3 AC005040.3 AC005042.1 AC005176.3 AC005626.3 AC005794.1 AC006070.12 AC006133.3 AC006335.10 AC006445.1 AC006499.9 AC007064.29
AC007136.1 AC007322.3 AC007322.5 AC007967.2 AC008622.1 AC008641.1 AC008746.10 AC008984.5 AC008984.6 AC009121.1 AC009237.13 LINC03052 AC009237.6 AC009480.4 AC009491.1 AC009518.3 AC009892.2 AC009969.1 AC010086.5 AC010141.1 AC010141.6 AC010141.8 AC010154.2 AC010518.2 AC010518.3
AC011380.1 AC012363.1 AC015818.6 AC016734.1 AC018902.1 AC019185.3 AC022210.1 AC023274.4 AC026449.1 AC037482.2 AC055866.1 AC063956.1 AC063956.2 AC069499.1 AC073130.2 AC078974.2 AC079150.2 AC083939.1 AC087651.1 AC090955.5 AC091304.1 AC092580.2 AC092628.3 AC096649.1 AC097463.1
AC097463.2 AC098784.1 AC103563.5 AC104581.1 AC105009.1 AC106883.1 AC107399.1 AC113618.2 AC114755.2 AC114973.1 AC133104.2 AC134915.1 AC135999.2 AC136352.1 AC136616.3 AC137675.1 AC151960.1 ADAM20P2 ADAM20P3 AE000660.21 AF196972.10 AF213884.1 AGPAT5P1 AL031601.4 AL049872.1
AL135842.1 AL138751.1 AL158839.1 AL162426.1 AL356135.1 AP000350.7 AP000350.8 AP000362.1 AP000457.2 AP000648.3 AP000705.6 AP000859.4 AP000860.2 AP000949.1 AP001506.1 AP001888.1 AP006288.1 ARAFP2 ARL2BPP10 ATP5F1EP1 AZU1P1 B4GALNT2P1 BECN1P2 BMP6P1 BPY2
BPY2B BPY2C BRK1P2 BTBD7P2 BTG4P1 C2orf69P3 C2orf69P4 CCND3P2 CDY11P CDY12P CDY13P CDY15P CDY17P CDY1B CDY20P CDY2B CDY8P CEND1P1 CFTRP2 CH17-184J24.2 CH17-184J24.3 CH17-184J24.4 CH17-184J24.5 CH17-220P3.1 CH17-220P3.2
CH17-220P3.3 CH17-223I5.10 CH17-223I5.7 CH17-60O17.4 CH17-60O17.6 CH507-42P11.1 CHEK2P3 CHEK2P5 CIR1P3 CLUHP1 CLUHP11 COL11A2P1 COTL1P2 COX6B1P7 CR759815.1 CR847794.1 CRIP1P1 CRYGGP CST12P CT45A8 CT45A9 CT476828.1 CT476828.10 CT476828.11 CT476828.12
CT476828.13 CT476828.14 CT476828.15 CT476828.16 CT476828.17 CT476828.18 CT476828.19 CT476828.2 CT476828.22 CT476828.23 CT476828.24 CT476828.25 CT476828.3 CT476828.4 CT476828.6 CT476828.7 CT476828.8 CT476828.9 CT47A1 CTB-147N14.7 CTB-23I7.2 CTB-60E11.12 CTB-83J4.3 CTC-258N23.3 CTC-281M20.3
CTC-360J11.6 CTC-360J11.7 CTD-2020P22.1 CTD-2031P19.4 CTD-2054H24.1 CTD-2057J6.1 CTD-2132H18.5 CTD-2194M22.1 CTD-2230M5.1 CTD-2267G17.2 CTD-2272G21.3 CTD-2345H1.1 CTD-2356P16.6 CTD-2526A2.6 CTD-2526L21.2 CTD-2564P9.3 CTD-2579N5.4 CTD-3051L14.14 CTD-3073N11.7 CTD-3216D2.4 CU104787.1 CXorf51B CYCSP30 CYP2C59P CYP4F36P
